GO term: tRNA pseudouridine synthase activity
Species: Gallus gallus
Database: Gene Ontology annotations
Description: Catalysis of the reaction: tRNA uridine = tRNA pseudouridine. Conversion of uridine in a tRNA molecule to pseudouridine by rotation of the C1'-N-1 glycosidic bond of uridine in RNA to a C1'-C5.
Identifier: GO:0106029
Synonyms: transfer ribonucleate pseudouridine synthetase activity; transfer RNA pseudouridine synthetase activity; tRNA-pseudouridine synthase activity; tRNA-uridine isomerase activity; tRNA-uridine uracilmutase activity
Parent terms: is a pseudouridine synthase activity; is a catalytic activity, acting on a tRNA
Child terms with annotated genes: tRNA pseudouridine(38-40) synthase activity (2); tRNA pseudouridine(55) synthase activity (3); tRNA pseudouridine(13) synthase activity (1); tRNA pseudouridine(32) synthase activity (1); tRNA pseudouridine(31) synthase activity (1); mitochondrial tRNA pseudouridine(27/28) synthase activity (1); tRNA pseudouridine(38/39) synthase activity (1)
Aspect: molecular function
Evidence codes: IBA biological aspect of ancestor; IEA electronic annotation

Genes annotated directly (6):
- PUS1 (pseudouridylate synthase 1): enables, IBA; IEA
- PUS3 (pseudouridylate synthase 3): enables, IBA
- PUS10 (pseudouridylate synthase 10): enables, IEA
- PUSL1 (pseudouridylate synthase-like 1): enables, IBA
- RPUSD2 (RNA pseudouridylate synthase domain containing 2): enables, IEA
- RPUSD1 (RNA pseudouridylate synthase domain containing 1): enables, IEA

Further genes annotated to more specific terms (3):
A0A8V0ZRA9, TRUB2, PUS7
